Hamartoma
Homo sapiens, Enrichr library DisGeNET

Set type: genes associated with a disease
Resource: https://www.disgenet.org

Genes (73):
ABCA4, ACTB, AKT1S1, BRAF, C9orf72, CCND1, CD34, CD6, CDKN1A, CDKN2A, CDX2, CLCN7, CMM, CRTC1, CRTC2, CYP1A1, DCTN6, DICER1, DKK1, EGFR, ELN, EREG, ESR2, FBXW7, FLCN,
GLI3, GRM1, HMGA1, HMGA2, IFI27, KIT, KLLN, LAMA4, LPP, MARK2, MDM2, MT-CO1, MT-CO2, MTOR, NEK9, NGFR, ODC1, OSTM1, PIK3CA, PIK3CB, PIK3CD, PIK3CG, PITX1, PSMD9, PTEN,
PTGS1, PTGS2, RAD51B, RORC, SHH, SLC12A3, SLC12A9, SLC25A21, SMAD4, STK11, TCTN3, TEP1, TESC, TFAP2A, TICAM2, TIMP1, TMED7, TMED7-TICAM2, TP53, TSC1, TSC2, VEGFA, ZNRD2
